Organism: Homo sapiens
Source: Harmonizome dataset GO Biological Process Annotations 2015
Set type: biological process

Genes (7):
FCN3 KRT1 FCN2 MBL2 MASP1 MASP2 FCN1

Gene set: complement activation, lectin pathway
Any process involved in the activation of any of the steps of the lectin pathway of the complement cascade which allows for the direct killing of microbes and the regulation of other immune processes. (Gene Ontology, GO_0001867)
Link: http://amigo.geneontology.org/amigo/term/GO:0001867
